neostigmine bromide
Homo sapiens, DSigDB

Evidence: text mining of abstracts

Genes named with it (6):
- TNF (tumor necrosis factor): PMID 23671623, 21972626, 21972626, 21771746, 23434434
- AATF (apoptosis antagonizing transcription factor): PMID 23524625, 21513065, 24327113, 24643080, 22803143, 20651997
- THM (thymoma): PMID 21781535, 23423465, 22520357, 21034627, 22037997
- ARSA (arylsulfatase A): PMID 23825989, 24700898, 20526708, 24640870, 21534288, 20650377
- ACHE (acetylcholinesterase (Yt blood group)): PMID 21352527, 22733599, 20849808, 23618147, 22699921, 24829597
- FEZF1 (FEZ family zinc finger 1): PMID 19952724, 21143499, 22091288, 22793970, 21682689, 23533393
